regulation of cytokinesis
Homo sapiens, Harmonizome dataset GO Biological Process Annotations 2025

Any process that modulates the frequency, rate or extent of the division of the cytoplasm of a cell and its separation into two daughter cells. (Gene Ontology, GO_0032465)

Link: http://amigo.geneontology.org/amigo/term/GO:0032465
Set type: biological process
Association: gene-biological process associations from curated gene annotations
Measurement: association by literature curation

Genes (82):
CDC14A KLHL21 RAB11FIP3 MAP9 CHMP4C KLHL9 AHCTF1 CDC6 KIF14 KIF20B ATXN10 CDC42 KLHL13 DRD2 PDZD2 RAB11A ZFYVE19 E2F8 BBS4 GIPC1 KIF20A DHDDS PRKCE ANKRD53 CALM3
TAS1R2 SPAST CDC25B RXFP3 PIK3C3 SSTR5 BECN1 MRGPRX2 CUL3 CALM1 UVRAG AURKC RAB11FIP4 RHOA PRPF40A GIT1 OPN1MW3 OR2A4 SETD2 BIRC6 BCL2L1 CXCR5 TAS2R13 PRC1 CETN2
CSPP1 PKP4 AURKA VPS4A KIF13A DCDC1 MYO19 KIF23 PDXP PKN2 AURKB ECT2 MAP10 CCDC66 E2F7 CCP110 OR1A2 PIK3R4 SVIL FSD1 DRD3 CENPV ZNF367 OPN1LW PLK3
ZFYVE26 RACGAP1 PLK1 CALM2 CDC14C ENTR1 SH3GLB1
